Disease: neurofibromatosis-Noonan syndrome
Species: Saccharomyces cerevisiae S288C
Database: Alliance of Genome Resources disease annotations
Description: A RASopathy characterized by neurofibromatosis and manifestations of Noonan syndrome including short stature, ptosis, midface hypoplasia, webbed neck, learning disabilities, and muscle weakness that has material basis in heterozygous mutation in NF1 on chromosome 17q11.2.
Identifier: DOID:0111683
Synonyms: neurofibromatosis type 1-Noonan syndrome; neurofibromatosis with Noonan phenotype; NFNS
Parent terms: is a autosomal dominant disease; is a RASopathy; is a Noonan syndrome; is a neurofibromatosis
Evidence codes: IEA electronic annotation

Associated genes (2):
- IRA2 (Ras GTPase activating protein IRA2): implicated via orthology, IEA based on NF1 (Hsa)
- IRA1 (GTPase-activating protein IRA1): implicated via orthology, IEA based on NF1 (Hsa)
